PAX6 (paired box 6)
Homo sapiens, ChEA3 tissue library, fibroblast

Content: genes co-expressed with the factor in samples of this tissue

Co-expressed genes (300):
ATP8A2, ADRB1, FAM110D, AC004386.4, NOVA1, ZNF688, PPIAL4G, MIR9-1HG, CTD-2062F14.2, FOXB1, MSX1, DNAJB5P1, ADAMTS18, TBR1, RND1, EMCN, HNF1B, RP11-628J14.1, AC008686.1, RIPPLY3, OPRK1, CRB1, ALG14, RP5-928E24.4, LILRA5,
GRIA4, CCDC170, AC002429.5, GCM1, AFMID, SLC25A48, SLITRK2, RP11-350G24.2, KB-1980E6.2, CELF5, AICDA, ADPRHL1, ZNF285, PPIE, MAS1, LMO3, PSD4, CDKL1, ETV3, DOK2, ZNF66, NOVA2, IFNL3P1, GAN, RP1-296G17.3,
AC083899.1, STAR, MOBP, ABC7-42418200C9.1, CD3G, SFI1, NIFKP4, SIX3, SCLY, MAPKBP1, RPS3AP46, KLRK1, FKBP9P1, CCNDBP1, RP11-329N22.2, TMPRSS11B, IL1RAPL1, GSTO2, CICP27, PEAK3, DLX6, DCAKD, PPP1R9A, TRMT9B, SYT12,
FUT2, ASGR1, ARK2C, NTNG2, TNIP3, TCEANC, KLF15, RHD, LGI1, POU2F3, BCL10, TLCD2, SHISA9, C6orf132, NDRG2, ERLIN2, RPS6P21, CCL16, GDF7, AC074141.3, PPIL6, TMEM41A, SLC5A5, SLC16A10, OR8B5P,
KRTAP4-16, RASA4B, EMX2, PCBD2, IRF4, RBBP8P1, GPR35, BLTP3A, RP11-638L3.4, DAW1, MPZL3, ZNF414, HS3ST3B1, CELF4, ERBB4, TEDDM1, SCRG1, SLC26A4, MDGA2, POM121L9P, UCN3, HINT3, RND2, RP11-252A24.2, GPLD1,
OR7E148P, ITGAX, GAD2, ZNF284, FIS1, SIAE, AMER3, FOXI2, ANO5, LYPD4, RP11-350E12.5, ICA1, AC092638.2, PCDHGB6, FBXO48, SKIDA1, AFF2, ANKRD34A, DPP6, CFAP157, RP11-503N18.5, SLC15A1, SRGAP2B, KCNMB4, SERAC1,
MICA, USP27X, CTC-479C5.12, MTHFD2P1, FANCD2, HS3ST2, HOOK2, MYH7B, NFATC3, EXOSC6, FAR2P1, XYLT2, RPLP0P2, MEIOC, DOCK8, MSI1, NPFFR1, BPNT1, USF1, DSTNP1, DGAT2, AC004019.10, TMEM107, ST8SIA1, UBTFL11,
KIF3B, LMOD2, ZBTB25, PXYLP1, NUGGC, MS4A2, H2BC26, RPS6KA6, GNPTAB, ANKS4B, MAFA, GSAP, HTATSF1P1, ZNF578, JAKMIP2, AGBL2, SENP2, KDM3B, ANKRD62, AQR, FOXP2, TTI2, NOS1AP, ICA1L, SP110,
NDUFB1, AC091493.1, ZNF320, PAK5, SACK1H, DCP1A, NPAS3, ZNF3, TSPAN32, STK31, FAM76A, SAMD12, CD180, TSPAN10, SCUBE1, MON1B, PCDHB1, DNAL1, SUZ12P1, MATCAP2, HS3ST4, PM20D2, CCNC, SYCP3, CSF2RA,
ONECUT2, CSPG5, UBE3D, ELAVL3, SPMIP5, GDPGP1, RREB1, MS4A10, LRRC4C, GPR157, HIF3A, GFRA3, PROCA1, EMP2, ZSWIM1, ANKRD13D, YEATS2, SLC25A16, C16orf54, DYNC2I1, RP11-333E13.4, CDC5L, ELAPOR1, SNX27, SAMD3,
AP1S3, RP1-34L19.1, EYA1, RPL6P21, ZFR2, ZNF333, PCDH17, ZNF705D, CNR2, ALDH1B1, SLC24A4, METTL16, CDH4, RP11-451G4.2, DLX3, EFCAB12, CACNA1E, NKAP, TAF1D, TFAP4, DAPK2, ZNF286B, PGBD4, RP5-964H19.2, PAH,
PHACTR3, SLC12A5, EFR3B, SGPL1, PGPEP1, EPHA3, AC140725.8, TRIM72, HAUS2, LMX1A, FCGR3B, HNF4A, GTF2IRD2, PCYT1B, PGLYRP2, KHDRBS2, DDHD2, CSKMT, DMRTB1, KCNMB1, RSRC1, EPO, XKR4, KIN, ZC3H4
